microRNA set: peptidyl-aspartic acid hydroxylation (GO:0042264)
Species: Homo sapiens
Database: miEAA, GO Annotations indirect mature

microRNAs (34):
- hsa-miR-3689d
- hsa-miR-921
- hsa-miR-5194
- hsa-miR-4699-5p
- hsa-miR-4506
- hsa-miR-8085
- hsa-miR-1343-5p
- hsa-miR-4647
- hsa-miR-1914-3p
- hsa-miR-155-5p
- hsa-miR-4426
- hsa-miR-192-5p
- hsa-miR-6165
- hsa-miR-6731-5p
- hsa-miR-3175
- hsa-miR-4662b
- hsa-miR-6073
- hsa-miR-3184-5p
- hsa-miR-939-5p
- hsa-miR-6081
- hsa-miR-6851-5p
- hsa-miR-3174
- hsa-miR-8069
- hsa-miR-1225-5p
- hsa-miR-4728-5p
- hsa-miR-6734-5p
- hsa-miR-16-5p
- hsa-miR-4722-5p
- hsa-miR-6755-5p
- hsa-miR-215-5p
- hsa-miR-423-5p
- hsa-miR-6738-5p
- hsa-miR-1-3p
- hsa-miR-7854-3p
